# tetrapyrrole metabolic process

Organism: Homo sapiens
Source: Harmonizome dataset GO Biological Process Annotations 2023
Set type: biological process
Association: gene-biological process associations from curated gene annotations
Measurement: association by literature curation

The chemical reactions and pathways involving tetrapyrroles, natural pigments containing four pyrrole rings joined by one-carbon units linking position 2 of one pyrrole ring to position 5 of the next. (Gene Ontology, GO_0033013)

Genes (10):
- CUBN (cubilin)
- UROD (uroporphyrinogen decarboxylase)
- MMACHC (metabolism of cobalamin associated C)
- ABCD4 (ATP binding cassette subfamily D member 4)
- MMAA (metabolism of cobalamin associated A)
- ABCB6 (ATP binding cassette subfamily B member 6 (LAN blood group))
- ABCD1 (ATP binding cassette subfamily D member 1)
- MMADHC (metabolism of cobalamin associated D)
- MMAB (metabolism of cobalamin associated B)
- MTR (5-methyltetrahydrofolate-homocysteine methyltransferase)

Link: http://amigo.geneontology.org/amigo/term/GO_0033013
